Organism: Arabidopsis thaliana
Source: Gene Ontology annotations
Aspect: molecular function
Evidence codes: IBA biological aspect of ancestor; IDA direct assay

Genes annotated directly (2):
- GSTZ1 (glutathione S-transferase zeta 1): enables, IDA PMID:22980205; IBA
- GSTZ2 (glutathione S-transferase (class zeta) 2): enables, IBA

GO term: maleylacetoacetate isomerase activity
Catalysis of the reaction: 4-maleylacetoacetate = 4-fumarylacetoacetate.
Identifier: GO:0016034
Parent terms: is a cis-trans isomerase activity
